regulation of cytosolic calcium ion concentration
Canis lupus familiaris, Gene Ontology annotations

Any process involved in the maintenance of an internal steady state of calcium ions within the cytosol of a cell or between the cytosol and its surroundings.

Identifier: GO:0051480
Synonyms: calcium ion homeostasis in cytosol; cytosolic calcium ion concentration regulation; regulation of calcium ion concentration in cytosol
Parent terms: is a intracellular calcium ion homeostasis
Child terms with annotated genes: regulation of presynaptic cytosolic calcium ion concentration (10); regulation of postsynaptic cytosolic calcium ion concentration (6)
Aspect: biological process
Evidence codes: IBA biological aspect of ancestor; IDA direct assay; IEA electronic annotation; ISS sequence or structural similarity

Genes annotated directly (3):
- ASPH (aspartate beta-hydroxylase): involved in, IBA
- CALCA (calcitonin related polypeptide alpha): involved in, IEA; IBA
- HCRTR2 (hypocretin receptor 2): involved in, IDA PMID:11282968; ISS; IEA

Genes annotated directly: involved in, IEA (15):
- HRC (histidine rich calcium binding protein)
- F2 (coagulation factor II, thrombin)
- TRPC3 (transient receptor potential cation channel subfamily C member 3)
- TMEM64 (transmembrane protein 64)
- TMEM178A (transmembrane protein 178A)
- HCRTR1 (hypocretin receptor 1)
- CALB1 (calbindin 1)
- CRSP-4 (calcitonin receptor-stimulating peptide 4)
- CDH23 (cadherin related 23)
- TRPC1 (transient receptor potential cation channel subfamily C member 1)
- ATP2B1 (ATPase plasma membrane Ca2+ transporting 1)
- CALB2 (calbindin 2)
- PLN (phospholamban)
- TUNAR
- SCGN (secretagogin, EF-hand calcium binding protein)

Genes annotated directly: involved in, IBA; IEA (15):
- ATP2B2 (ATPase plasma membrane Ca2+ transporting 2)
- ATP2B3 (ATPase plasma membrane Ca2+ transporting 3)
- ATP2B4 (ATPase plasma membrane Ca2+ transporting 4)
- CALCB (calcitonin-related polypeptide beta)
- CAV1 (caveolin 1)
- CAV2 (caveolin 2)
- CAV3 (caveolin 3)
- CRSP-2 (calcitonin receptor-stimulating peptide-2)
- CRSP-3 (calcitonin receptor-stimulating peptide 3)
- SLC35G1 (solute carrier family 35 member G1)
- TRPC2 (transient receptor potential cation channel subfamily C member 2)
- TRPC4 (transient receptor potential cation channel subfamily C member 4)
- TRPC5 (transient receptor potential cation channel subfamily C member 5)
- TRPC6 (transient receptor potential cation channel subfamily C member 6)
- TRPC7 (transient receptor potential cation channel subfamily C member 7)

Further genes annotated to more specific terms (10):
KCNH1, CACNA1A, SV2B, CACNA1D, CACNB2, TSPOAP1, SYNPO, SLC8A1, WNT5A, GRID2IP
